# pneumonia

Organism: Homo sapiens
Source: Rat Genome Database disease ontology annotations
Evidence codes: EXP inferred from experiment; HEP high-throughput expression pattern; IAGP association of genotype and phenotype; IDA direct assay; IEP expression pattern; IMP mutant phenotype; ISO sequence orthology

A lung disease that involves lung parenchyma or alveolar inflammation and abnormal alveolar filling with fluid (consolidation and exudation). It results from a variety of causes including infection with bacteria, viruses, fungi or parasites, and chemical or physical injury to the lungs. It is accompanied by fever, chills, cough, and difficulty in breathing.

Genes annotated directly (167):
- SFTPB: IMP PMID:16024721; ISO PMID:12594064; ISO PMID:15967375
- IL1R2: EXP from CTD PMID:21625544; HEP PMID:32407669
- HDC: ISO PMID:14556983
- FCGR1A: disease progression, IEP PMID:27240938
- C5: IDA PMID:3631740; ISO PMID:17079327
- CXCR2: EXP from CTD PMID:21625544
- IL18: EXP from CTD PMID:21625544; IEP PMID:15955140; ISO PMID:11739527; 2 more
- BDKRB2: ISO PMID:15021973
- CCL17: EXP from CTD PMID:21625544; ISO PMID:15993846
- EGR1: EXP from CTD PMID:29787794
- TRPA1: treatment, ISO PMID:37446875
- CCL8: EXP from CTD PMID:21625544
- SIRT1: EXP from CTD PMID:24633890
- SFTPA1 (surfactant protein A1): IEP PMID:8542113; ISO PMID:15967375
- MYD88: EXP from CTD PMID:26882889
- ABO: severity, IAGP PMID:4375858
- CASP1: EXP from CTD PMID:21625544
- CCL4: EXP from CTD PMID:21625544; HEP PMID:32407669
- RMND1: IAGP from ClinVar PMID:28492532
- ITGB3: disease progression, ISO PMID:12746502
- ITGB2: EXP from CTD PMID:21625544; ISO PMID:10030843
- CXCL2: ISO PMID:18367723; ISO PMID:20728373 | treatment, ISO PMID:24790141
- CD14: IEP PMID:20302606
- ITGA2 (integrin subunit alpha 2): treatment, ISO PMID:11207307
- TNF (tumor necrosis factor): EXP from CTD PMID:21625544 | treatment, ISO PMID:37446875
- CCL19: EXP from CTD PMID:21625544
- CSF3R (colony stimulating factor 3 receptor): HEP PMID:32407669
- NOS2: treatment, ISO PMID:24790141
- IL33: EXP from CTD PMID:24453940
- EDN1: severity, IEP PMID:20529344
- MYO15A: IAGP from ClinVar PMID:24033266
- STXBP1: IAGP from ClinVar; IAGP from ClinVar PMID:19557857; IAGP from ClinVar PMID:23708187; 1 more
- MIR150: EXP from CTD PMID:29205062
- TLR2: susceptibility, ISO PMID:19011150
- ACE: IEP PMID:17727310; IMP PMID:20051911 | disease progression, IMP PMID:19455553
- CD40LG: EXP from CTD PMID:21625544
- PF4: EXP from CTD PMID:21625544
- VDR: ISO PMID:17224129 | susceptibility, IAGP PMID:25367052
- TGFB1: EXP from CTD PMID:21625544; ISO PMID:19965809 | severity, IEP PMID:19181604
- CRHR2: ISO PMID:16855006
- IL17A: EXP from CTD PMID:21625544; ISO PMID:20498020; ISO PMID:22848348
- REG3A: ISO PMID:12579542
- CCR2: EXP from CTD PMID:21625544; ISO PMID:14615370; ISO PMID:17284325
- FOXP1: IAGP from ClinVar PMID:34109629
- IL32: IEP PMID:32860786
- TNFRSF1B: EXP from CTD PMID:21625544; IDA PMID:18664626 | susceptibility, IAGP PMID:20811626
- CCL7: EXP from CTD PMID:21625544; IEP PMID:15191918
- CX3CL1: EXP from CTD PMID:21625544
- PARP1 (poly(ADP-ribose) polymerase 1): EXP from CTD PMID:20561897
- CXCL1: EXP from CTD PMID:21625544; ISO PMID:20728373 | treatment, ISO PMID:24790141
- IL1B: EXP from CTD PMID:21625544; HEP PMID:32407669; IEP PMID:19825784; 4 more | treatment, ISO PMID:37446875
- CRP: disease progression, IEP PMID:21439658 | severity, IEP PMID:21258955
- ITGA4: treatment, ISO PMID:8703473
- C3: ISO PMID:10886251
- EIF2S3: IAGP from ClinVar PMID:25741868
- PTPN11: IAGP from ClinVar PMID:11992261
- TLR4: EXP from CTD PMID:26882889; ISO PMID:20357263
- CYBB: IAGP from ClinVar PMID:25741868
- SCN2A: IAGP from ClinVar PMID:25741868; IAGP from ClinVar PMID:31439038
- CXCR3: EXP from CTD PMID:21625544; ISO PMID:14979941; ISO PMID:15265940
- SAMD9: IAGP from ClinVar PMID:25741868
- CXCL10: ISO PMID:14979941; ISO PMID:15265940
- ADORA1: ISO PMID:15630442
- MUC2: treatment, ISO PMID:23590300
- CCR3: ISO PMID:19762220
- HBB: severity, IDA PMID:38296292
- MIR20A: IEP PMID:29115456
- NOS3: treatment, ISO PMID:24790141
- ASXL3: IAGP from ClinVar; IAGP from ClinVar PMID:25741868
- IL1R1: EXP from CTD PMID:21625544
- CXCL5: EXP from CTD PMID:21625544; IEP PMID:18410262
- NFKBIA: susceptibility, IAGP PMID:31683054
- SLC12A2: IAGP from ClinVar PMID:25741868
- CCL24: EXP from CTD PMID:21625544
- SFTPC: ISO PMID:15967375
- SMPD1: IAGP from ClinVar PMID:22796693
- TBCE: IAGP from ClinVar; IAGP from ClinVar PMID:16199547
- IL6ST (interleukin 6 cytokine family signal transducer): EXP from CTD PMID:21625544
- CCL11 (C-C motif chemokine ligand 11): EXP from CTD PMID:21625544; ISO PMID:10595930; ISO PMID:11290805
- DOCK8: IAGP from ClinVar; IAGP from ClinVar PMID:14722525
- AGT: EXP from CTD PMID:28960804
- CCR7: IEP PMID:16394278
- MMP9: ISO PMID:18007984
- CREBBP: IAGP from ClinVar PMID:25741868
- PPRC1: IAGP from ClinVar PMID:25741868
- IFNG: EXP from CTD PMID:21625544
- F3: disease progression, IEP PMID:35597450
- FTO: susceptibility, IAGP PMID:27118560
- IL13RA2: IEP PMID:15161635
- IL4R: HEP PMID:32407669
- IRF5: severity, IEP PMID:29847542
- CXCL6: ISO PMID:20650015
- TTR: IAGP from ClinVar PMID:10211412
- FCGR3A: treatment, IAGP PMID:20423913
- CCL2: EXP from CTD PMID:21625544; ISO PMID:19648283 | treatment, ISO PMID:24790141
- IL13: EXP from CTD PMID:21625544; IEP PMID:19695190
- AHR: EXP from CTD PMID:23337360
- TMEM18: susceptibility, IAGP PMID:27118560
- CTLA4: IAGP from ClinVar PMID:25741868
- LTBP4: IAGP from ClinVar PMID:25741868
- IL5RA: EXP from CTD PMID:21625544
- DEFB1: IEP PMID:17000097
- IL10: disease progression, IEP PMID:20595152
- CXCL9: EXP from CTD PMID:21625544; IEP PMID:17052299; ISO PMID:15265940
- CCL20: EXP from CTD PMID:21625544
- SOD3: IDA PMID:16842247
- CCR9: EXP from CTD PMID:21625544
- CCL3: HEP PMID:32407669
- SERPINE1: IEP PMID:20473240 | disease progression, IAGP PMID:19387177
- MIF: severity, IAGP PMID:19346297
- TNFRSF1A: EXP from CTD PMID:21625544
- IL2RB: EXP from CTD PMID:21625544
- CD68: treatment, ISO PMID:24790141
- SETBP1: IAGP from ClinVar PMID:21037274
- IFNAR1: ISO PMID:18566423 | resistance, ISO PMID:18566423
- CXCL8: HEP PMID:32407669; ISO from CTD PMID:21625544
- GRP: IEP PMID:30146822
- IKBKB: EXP from CTD PMID:31095431 | treatment, ISO PMID:20080200
- DNAH5: IAGP from ClinVar PMID:25741868
- ICAM1: treatment, ISO PMID:22882462
- CSK: ISO PMID:14975240
- CCL22: ISO PMID:15993846
- POMC: EXP from CTD PMID:6254450
- CYP1A1: susceptibility, IAGP PMID:15928955
- GHSR: IAGP from ClinVar PMID:14715843
- ADRB2: ISO PMID:19925785
- UNC93B1: IAGP from ClinVar PMID:38780621
- ABCF1: EXP from CTD PMID:21625544
- SLC11A2: ISO PMID:21278260
- NRP1 (neuropilin 1): treatment, ISO PMID:36373992
- LCN2: exacerbates, ISO PMID:20633248
- LRBA: IAGP from ClinVar; IAGP from ClinVar PMID:22608502; IAGP from ClinVar PMID:25741868
- CCL13: ISO from CTD PMID:21625544
- SFTPD: IEP PMID:18266831; IMP PMID:17925426; ISO PMID:15967375
- IL2RG: IAGP from ClinVar PMID:10794431
- NFKB1 (nuclear factor kappa B subunit 1): IAGP from ClinVar PMID:25741868
- TNC: IEP PMID:19721293
- IKBKG: IAGP from ClinVar PMID:25741868
- IL1RN: HEP PMID:32407669; IDA PMID:16369129; ISO PMID:1385928; 1 more | disease progression, IAGP PMID:18838927
- HMOX1: EXP from CTD PMID:16582079 | susceptibility, IAGP PMID:16582079
- ADORA2A: ISO PMID:17601796; ISO PMID:18703794; ISO PMID:20798237
- IL27: ISO PMID:19124731
- CASP10: IAGP from ClinVar PMID:25741868
- CCL23 (C-C motif chemokine ligand 23): ISO from CTD PMID:21625544
- CFTR (CF transmembrane conductance regulator): IAGP from ClinVar PMID:10639207; IAGP from ClinVar PMID:11280952; IAGP from ClinVar PMID:25741868
- MBL2: IEP PMID:15249448; IEP PMID:18988662
- CD163: IEP PMID:26339412
- C3AR1: ISO PMID:17079327
- CYP2E1: IAGP PMID:15928955; ISO PMID:14698565
- IL1A: ISO PMID:8806881
- SUCLA2: IAGP from ClinVar PMID:25741868
- CCR6: EXP from CTD PMID:21625544
- TNFRSF13B: IAGP from ClinVar PMID:16007086
- SPP1: EXP from CTD PMID:21625544
- ARID1B: IAGP from ClinVar; IAGP from ClinVar PMID:23929686
- CCR5: ISO PMID:15546955
- CSF2: EXP from CTD PMID:11732872; ISO PMID:19633061
- CCR1 (C-C motif chemokine receptor 1): EXP from CTD PMID:21625544; ISO PMID:20870892
- LIAS: EXP from CTD PMID:32017981
- EGF: resistance, ISO PMID:21701422
- TNFSF12: HEP PMID:32407669
- MUC1: IEP PMID:11802251
- IL4: EXP from CTD PMID:21625544; HEP PMID:32407669
- MPO: treatment, ISO PMID:24790141
- IL6: EXP from CTD PMID:21625544 | disease progression, IEP PMID:20595152
- ALB: disease progression, IEP PMID:23286966
- MYLK: EXP from CTD PMID:15863634

Genes annotated directly: IAGP from ClinVar (8):
BCOR, CHAMP1, DYRK1A, GRIN2B, ARID1A, CSNK2A1, STAT3, SMARCD2

Shown not to apply (1):
- IL1RN : no association, IAGP PMID:19900796

Further genes annotated to more specific terms (117):
ABCC1, ACE2, ADA, AGER, AICDA, AKT1, ALOX5, ATM, ATP1B2, AZIN1, BTK, CAT, CCL5, CD274, CD40, CD80, CD86, CHAT, CHI3L1, CHIT1, CHUK, CLEC4M, CLEC5A, COL3A1, COL6A1,
COL6A2, CRHR1, CSF3, CTSS, CXCL11, CXCL16, CXCL3, CYP2J2, DEFB4A, DNASE1L3, F2, FCER2, FCGR2A, FGD1, FGF10, FGFR2, FLT1, FN1, FOXP3, GALC, GC, GP1BA, GRK2, GSTK1, HLA-DQB1,
HP, HTRA3, IDO1, IDO2, IFNGR1, IFNGR2, IL15, IL15RA, IL17C, IL17F, IL17RA, IL22, IL22RA2, IL23A, IL33R, INHBA, IRAK3, IRF1, IRF3, KEAP1, KLRF1, LAMP1, LBP, LEP, LEPR,
LZTR1, MAPK1, MAPK3, MAPK8, MARCO, MASP2, MC1R, MS4A1, MTOR, NCR1, NOD1, NOD2, PDCD1, PDPN, PECAM1, PGF, PIK3CD, PIK3CG, PLAC8, PLD4, PMP22, PRKN, PRPS1, PTEN, RIPK3,
RORC, SCGB1A1, SELP, SLC35A2, SPIB, STING1, TCF7, TCL1A, TERT, TLR5, TLR6, TLR9, TNFRSF13C, TREM1, UPF3B, VCAM1, ZC3H12A

Identifier: DOID:552
Synonyms: acute pneumonia; Experimental Lung Inflammation; experimental lung inflammations; Lobar Pneumonia; Lobar Pneumonias; Lung Inflammation
Parent terms: is a lung disease; is a Inflammation; is a Respiratory Tract Infections
Child terms with annotated genes: viral pneumonia (27); pneumocystosis (15); bronchopneumonia (3); pleuropneumonia (1); idiopathic interstitial pneumonia (11); toxic pneumonitis (11); bacterial pneumonia (165); Pneumonia, Ventilator-Associated (1)
